rno-miR-99a
Rattus norvegicus, miRecords validated targets

Validated targets (1):
- Fgf16 (fibroblast growth factor 16): PMID 18258830
